# Gamma-BAR-AP1 complex (human)

Organism: Homo sapiens
Source: Enrichr library CORUM
Set type: subunits of a protein complex or assembly
Resource: http://mips.helmholtz-muenchen.de/genre/proj/corum/

Genes (9):
LOC653653, AP1G1, AP1B1, AP1M1, AP1G2, AP1S1, AP1M2, AP1S3, AP1AR
